Transcription factor: SP6 (Sp6 transcription factor)
Species: Homo sapiens
Database: ChEA3 tissue library, heart
Content: genes co-expressed with the factor in samples of this tissue

Co-expressed genes (300):
TK1, SLC35D3, GALE, BEX1, SLC25A5, RPE65, OBP2A, SLC27A3, LIMD2, FSCN1, TYMS, SMARCB1, ZFPM1, ERF, NUP62, FOXM1, COL18A1, ITM2C, CTXN1, CSPG5, PAK4, KLHL4, BARX2, MDFI, SOX12,
SLC25A6, PAFAH1B3, CPSF1, KIFC1, DHDH, ZNF48, HCRT, GRM2, CLEC2L, CPXM1, FZD9, KRT8, BIK, RP11-159J3.1, TTYH3, FOXP4, TCF3, EFNA2, DPYSL5, MARCKSL1, CFC1, NECTIN2, CHTF18, MCM7, PTOV1,
GPX7, AL034550.1, SMS, SF3A2, MEX3A, CDCA4, NME4, LMNB2, GMNN, LLGL2, CRABP2, NT5DC2, NPPC, ZWINT, MACROH2A2, DRD2, RAVER1, H2AX, MCM2, SPSB4, DOT1L, VWA5A, TEDC2, KRT19P1, PLAC1,
TEAD2, FANCE, SLC29A4, TMEM132A, RBP1, TRIM50, SYNGAP1, TRIM28, LIG1, RTKN, ARHGAP39, INHA, ADAT3, FZD10, PDE6G, PFN1, SERPINH1P1, MMP11, LLGL1, STOML3, PBX2, CNTFR, SNAP25, REC8, PGAP6,
KRT8P36, FZD2, EFNB3, NT5DC4, CGNL1, STRN4, MVB12A, QARS, LMNB1, CSRP2, EIF4EBP1, LYPLA2, FBXL19, NELFA, UBE2C, CENPM, SAE1, PRMT6, MYBL2, MDK, EEF1G, PTMS, EMID1, BCAR1, ICAM4,
LRWD1, CDC20, SNRPB, RNASEH2A, KCTD15, GTSE1, SLC5A6, NRM, CCAR2, AL021546.6, CADM4, ISYNA1, HBZ, RCOR2, RIBC2, POC1A, MIR1915HG, CXXC5, KPNA2, DHRS13, MYL7, SSRP1, CMTM3, GYG2, BCL2L12,
NAT14, CYP11A1, KHSRP, CYTH2, HDGF, RARA, CDCA8, GTF2H4, DBN1, NYAP1, VANGL2, LEFTY2, ZC3H3, SEPTIN9, RABL6, POLA2, CDC42BPG, HUNK, TMC6, TEAD3, ZBTB12, ALYREF, PPP4C, CDH24, TMEM178A,
RPL18, NICOL1, EFTUD2, NAA40, XKR8, SHKBP1, MTG1, PRR5, NONO, GATA5, SF3B4, FAM171A2, GAS2L1P2, OIT3, COL26A1, CNTN6, TELO2, CTD-2313D3.1, RPL10A, RNF44, RP11-692N5.2, PRXL2B, WDR18, RPS2, EFNA4,
SMARCA4, ALDH16A1, DUSP5, FGD1, DCAF15, COX6A1, ADGRA2, RPS9, PIAS4, WDR6, RPL29, HNRNPM, PFKP, DPM2, PRPF19, GATA4, PLK1, TIMELESS, KRT77, MEIOSIN, IGF2BP2, LTK, GPBAR1, ZNF467, OR7E158P,
TSPYL3, ACTC1, STRA6, STMN2, AMHR2, INCENP, CTB-60B18.23, UBA1, LRRC61, C1QTNF6, PUF60, KLHDC8A, HAPLN4, PLVAP, SPATC1L, CCDC60, JPT2, RPL18A, KRT19, KHDRBS1, TUBB, PYGO2, RHOT2, PCGF2, BLMH,
PJA1, REEP4, CCNB1, TMEM141, SCT, SLC22A17, HPDL, SMIM45, IQGAP3, GEMIN4, FBN3, LCN1, TGIF2, EDC3, NRG3, WNT5A, SLC25A13, ESPL1, HNRNPUL1, MAGED4B, B4GALNT4, PKLR, NINL, FGFR3, PKMYT1,
H1-0, TRIP13, HGFAC, SSC4D, SACK1D, NUP210, KATNB1, CHERP, PEMT, PATZ1, HMGA2, DTYMK, PFAS, AGRN, E2F1, TEDC1, COL9A3, MFAP2, TMEM9, APEX1, MEX3D, MCM6, TNNI1, MLST8, RPS4X
